myelogenous
Homo sapiens, Harmonizome dataset GeneRIF Biological Term Annotations

Set type: biological term
Association: gene-biological term associations from literature-supported statements describing functions of genes
Measurement: association by literature curation

Genes (126):
- EN2 (engrailed homeobox 2)
- CBL (Cbl proto-oncogene)
- AKT1 (AKT serine/threonine kinase 1)
- CBLB (Cbl proto-oncogene B)
- PDCD5 (programmed cell death 5)
- PIK3CG (phosphatidylinositol-4,5-bisphosphate 3-kinase catalytic subunit gamma)
- EBAG9 (estrogen receptor binding site associated antigen 9)
- IDH1 (isocitrate dehydrogenase (NADP(+)) 1)
- MIR181A1HG (MIR181A1 host gene)
- MPO (myeloperoxidase)
- CXCL12 (C-X-C motif chemokine ligand 12)
- FOXO3 (forkhead box O3)
- ABL1 (ABL proto-oncogene 1, non-receptor tyrosine kinase)
- HMGA2 (high mobility group AT-hook 2)
- IL6 (interleukin 6)
- NFE2 (nuclear factor, erythroid 2)
- CXCR4 (C-X-C motif chemokine receptor 4)
- RALA (RAS like proto-oncogene A)
- TNF (tumor necrosis factor)
- IGF1 (insulin like growth factor 1)
- UHMK1 (U2AF homology motif kinase 1)
- JUNB (JunB proto-oncogene, AP-1 transcription factor subunit)
- KLRC1 (killer cell lectin like receptor C1)
- NPM1 (nucleophosmin 1)
- SIGLEC8 (sialic acid binding Ig like lectin 8)
- TNFRSF1A (TNF receptor superfamily member 1A)
- DUSP7 (dual specificity phosphatase 7)
- EIF2A (eukaryotic translation initiation factor 2A)
- SPHK1 (sphingosine kinase 1)
- FGF2 (fibroblast growth factor 2)
- SKP2 (S-phase kinase associated protein 2)
- CTSG (cathepsin G)
- ETV6 (ETS variant transcription factor 6)
- MIR21 (microRNA 21)
- MPL (MPL proto-oncogene, thrombopoietin receptor)
- NUCLEOLIN (nucleolin multifunctional protein)
- H2AX (H2A.X variant histone)
- SOCS3 (suppressor of cytokine signaling 3)
- LILRB1 (leukocyte immunoglobulin like receptor B1)
- BCL2 (BCL2 apoptosis regulator)
- NTRK1 (neurotrophic receptor tyrosine kinase 1)
- DCC (DCC netrin 1 receptor)
- HES1 (hes family bHLH transcription factor 1)
- COL18A1 (collagen type XVIII alpha 1 chain)
- FUT4 (fucosyltransferase 4)
- RUNX1T1 (RUNX1 partner transcriptional co-repressor 1)
- HRAS (HRas proto-oncogene, GTPase)
- STAT3 (signal transducer and activator of transcription 3)
- JAK2 (Janus kinase 2)
- HOXA11 (homeobox A11)
- BID (BH3 interacting domain death agonist)
- IFNA1 (interferon alpha 1)
- IL1B (interleukin 1 beta)
- NCAM1 (neural cell adhesion molecule 1)
- RBM15 (RNA binding motif protein 15)
- ASXL1 (ASXL transcriptional regulator 1)
- LEP (leptin)
- STAT5A (signal transducer and activator of transcription 5A)
- FLT3 (fms related receptor tyrosine kinase 3)
- MME (membrane metalloendopeptidase)
- LCN2 (lipocalin 2)
- FN1 (fibronectin 1)
- CD82 (CD82 molecule)
- CCL17 (C-C motif chemokine ligand 17)
- MUC1 (mucin 1, cell surface associated)
- RUNX1 (RUNX family transcription factor 1)
- AQP5 (aquaporin 5)
- HOXA9 (homeobox A9)
- MMP9 (matrix metallopeptidase 9)
- CD33 (CD33 molecule)
- HOXA10 (homeobox A10)
- NUP98 (nucleoporin 98 and 96 precursor)
- BIRC5 (baculoviral IAP repeat containing 5)
- STAT1 (signal transducer and activator of transcription 1)
- STAT5B (signal transducer and activator of transcription 5B)
- IL3RA (interleukin 3 receptor subunit alpha)
- NF1 (neurofibromin 1)
- MCL1 (MCL1 apoptosis regulator, BCL2 family member)
- CCN3 (cellular communication network factor 3)
- IDH2 (isocitrate dehydrogenase (NADP(+)) 2)
- BCR (BCR activator of RhoGEF and GTPase)
- PTHLH (parathyroid hormone like hormone)
- KIT (KIT proto-oncogene, receptor tyrosine kinase)
- CCL22 (C-C motif chemokine ligand 22)
- PCBP2 (poly(rC) binding protein 2)
- TP53 (tumor protein p53)
- AURKA (aurora kinase A)
- BCORL1 (BCL6 corepressor like 1)
- MIR328 (microRNA 328)
- CDKN1A (cyclin dependent kinase inhibitor 1A)
- CDKN1B (cyclin dependent kinase inhibitor 1B)
- FYN (FYN proto-oncogene, Src family tyrosine kinase)
- PSIP1 (PC4 and SRSF1 interacting protein 1)
- LYZ (lysozyme)
- CD27 (CD27 molecule)
- LGALS3 (galectin 3)
- CSF2 (colony stimulating factor 2)
- FOLR1 (folate receptor alpha)
- TET2 (tet methylcytosine dioxygenase 2)
- RPS6KB1 (ribosomal protein S6 kinase B1)
- ABL2 (ABL proto-oncogene 2, non-receptor tyrosine kinase)
- NFKB1 (nuclear factor kappa B subunit 1)
- WT1 (WT1 transcription factor)
- MTHFR (methylenetetrahydrofolate reductase)
- NOTCH1 (notch receptor 1)
- CEBPA (CCAAT enhancer binding protein alpha)
- ANPEP (alanyl aminopeptidase, membrane)
- PHF6 (PHD finger protein 6)
- CXCL8 (C-X-C motif chemokine ligand 8)
- SIRT1 (sirtuin 1)
- APAF1 (apoptotic peptidase activating factor 1)
- PTPN6 (protein tyrosine phosphatase non-receptor type 6)
- ANG (angiogenin)
- PRDM16 (PR/SET domain 16)
- BCL2L1 (BCL2 like 1)
- MAP2K7 (mitogen-activated protein kinase kinase 7)
- USP9X (ubiquitin specific peptidase 9 X-linked)
- LYN (LYN proto-oncogene, Src family tyrosine kinase)
- NR4A3 (nuclear receptor subfamily 4 group A member 3)
- SERPINA1 (serpin family A member 1)
- BCL2L11 (BCL2 like 11)
- CDH13 (cadherin 13)
- IL10 (interleukin 10)
- HIF1A (hypoxia inducible factor 1 subunit alpha)
- NEWENTRY
- BAX (BCL2 associated X, apoptosis regulator)
